Organism: Homo sapiens
Source: Harmonizome dataset NURSA Protein Complexes
Set type: protein complex
Association: protein-protein complex associations by identification of protein in complex recovered using IP-MS
Measurement: protein complex by immuno-precipitation followed by mass spectrometry

Genes (262):
ABCF1, ACTB, ACTC1, ACTG1, ACTG2, ANAPC4, ANLN, ARFGAP2, ARHGEF2, B3GLCT, BAG6, BLM, BTBD10, C4B, CAND1, CARD14, CAVIN1, CCAR2, CCNK, CCT2, CCT3, CCT4, CCT5, CCT6A, CCT7,
CCT8, CDC16, CDC27, CDC5L, CDK12, CHTF18, CKAP5, CLASP2, CNOT1, CSE1L, CTTN, DDB1, DDX17, DDX20, DDX23, DDX39A, DDX3X, DDX3Y, DDX42, DDX46, DDX5, DDX52, DES, DHX15, DIAPH3,
DIDO1, DSP, EDC4, EEF1A1, EEF1A2, EFTUD2, EIF2AK1, EIF4A2, EIF4A3, ELOA, ELOB, ELOC, EML4, ERCC3, ESRRA, EWSR1, FASN, FHL3, FIP1L1, FRMPD3, FRY, FRYL, FUS, GCN1, GEMIN4,
GEMIN5, GORAB, GTF2H2B, GTF2I, GTF2IRD1, GTSE1, H2BC10, H4C16, HCFC1, HDAC1, HDAC2, HDLBP, HELLS, HIRA, HLTF, HNRNPA1, HNRNPA2B1, HNRNPA3, HNRNPK, HNRNPM, HNRNPR, HNRNPU, HOMER3, HSP90AA1, HSP90AB1,
HSPA1B, HSPA1L, HSPA2, HSPA5, HSPA6, HSPA8, HSPB1, HSPD1, IGFBP3, INO80, INO80E, IPO5, IQGAP1, KCTD20, KIF22, KIF23, KIF2C, KIFC1, KLHL38, KPNA1, KPNB1, LDHA, LIG3, LIN54, LMNA,
LRRC10, MAD1L1, MATR3, MDC1, ME2, MED12, MKI67, MSH6, MTA2, MYG1, MYH9, MYO16, NACC1, NAT10, NDRG1, NFRKB, NHP2, NIBAN2, NOLC1, NONO, NOP10, NPM1, NRIP1, NUCLEOLIN, NUMA1,
NUP153, PARP1, PCBP1, PCBP2, PCBP3, PKP3, PLEKHG3, POLDIP3, POLR1A, POLR1B, POLR1C, POLR1G, PPARGC1B, PPP1R10, PRDX1, PRPF19, PRPF40A, PRPF6, PRPF8, PRRC2A, PSPC1, PTBP1, PUF60, PWP2, RACGAP1,
RAD50, RAVER1, RBBP7, RBM10, RBM15, RBM25, RBM33, RBM39, RELA, RFC1, RFC2, RFC3, RFC4, RIF1, RPLP0, RPRD2, RPS3A, RPS8, RUVBL1, RUVBL2, SART1, SCAF4, SCAF8, SCRIB, SEPTIN2,
SEPTIN9, SET, SF3A1, SF3B1, SFPQ, SMC1A, SMC4, SMN1, SNRNP200, SNRNP40, SNRPD1, SNRPD3, SNRPN, SQSTM1, SRP14, SYMPK, SYNC, TBC1D4, TBL3, TCEA3, TCOF1, THAP12, TOP1, TOP2A, TOP2B,
TPR, TPX2, TRIM21, TRIM28, TRIP13, TUBA1B, TUBA1C, TUBA3E, TUBB, TUBB2A, TUBB3, TUBB4B, TUBB6, TUBB7P, U2AF1, UBA52, UBL4A, UBN2, UBR5, UBTF, USP39, VIM, WDR3, WDR36, WDR91,
WIZ, WRNIP1, XPO1, XRCC1, XRCC5, ZBTB9, ZNF148, ZNF282, ZNF398, ZNF574, ZNF609, ZSCAN21

Gene set: BL6202 (ESRRA)
